lamellar body
Rattus norvegicus, Gene Ontology annotations

A membrane-bounded organelle, specialized for the storage and secretion of various substances (surfactant phospholipids, glycoproteins and acid phosphates) which are arranged in the form of tightly packed, concentric, membrane sheets or lamellae. Has some similar properties to, but is distinct from, a lysosome.

Identifier: GO:0042599
Synonyms: lamellar granule; membrane-coating granule
Parent terms: is a secretory granule
Child terms with annotated genes: alveolar lamellar body (11); epidermal lamellar body (4); lamellar body membrane (4)
Aspect: cellular component
Evidence codes: IDA direct assay; IEA electronic annotation; ISO sequence orthology

Genes annotated directly (6):
- Abca3 (ATP binding cassette subfamily A member 3): located in, IEA; ISO
- Clip2 (CAP-GLY domain containing linker protein 2): located in, IDA PMID:9427243
- Nsf (N-ethylmaleimide sensitive factor, vesicle fusing ATPase): located in, IDA PMID:12663329
- Smpd1 (sphingomyelin phosphodiesterase 1): located in, IDA PMID:12816958
- Napa (NSF attachment protein alpha): located in, IDA PMID:12663329
- Krtdap (keratinocyte differentiation associated protein): located in, IEA; ISO

Further genes annotated to more specific terms (14):
- Lamp1 (lysosome associated membrane protein 1)
- Napsa (napsin A aspartic peptidase)
- Rab7a (RAB7A, member RAS oncogene family)
- Sftpb (surfactant protein B)
- Tmem63b (transmembrane protein 63B)
- Klk5 (kallikrein related-peptidase 5)
- Ctsh (cathepsin H)
- Lamp3 (lysosome associated membrane protein 3)
- Klk7 (kallikrein-related peptidase 7)
- Rab14 (RAB14, member RAS oncogene family)
- Spink5 (serine peptidase inhibitor, Kazal type 5)
- Anxa7 (annexin A7)
- Abca12 (ATP binding cassette subfamily A member 12)
- Sftpc (surfactant protein C)
